# MP_ABNORMAL_HYOID_BONE_BODY_MORPHOLOGY

Organism: Mus musculus
Source: MSigDB 2026.2.Mm, Mammalian Phenotype Ontology

any structural anomaly of the main curve of the hyoid bone, from which the horns extend

Members (6):
Morc2a, Satb2, Tnfsf11, Chtop, Nkx3-2, Sh3pxd2a

Exact source: MP:0009917
